Phenotype: Epicanthus (part 1 of 2)
Species: Homo sapiens
Database: Human Phenotype Ontology gene annotations
Description: A fold of skin starting above the medial aspect of the upper eyelid and arching downward to cover, pass in front of and lateral to the medial canthus.
Identifier: HP:0000286
Synonyms: Epicanthal fold; Epicanthal folds; Epicanthic folds; Eye folds; Palpebronasal fold; Plica palpebronasalis
Parent terms: is a Abnormal eyelid morphology
Child terms with annotated genes: Epicanthus inversus (16)

Genes with this phenotype in their diseases (653):
- AARS1: Trichothiodystrophy (ORPHA:33364, occasional)
- ABCA5: gingival fibromatosis-hypertrichosis syndrome (OMIM:135400, occasional)
- ABCC9: Cantú syndrome (ORPHA:1517, frequent); hypertrichotic osteochondrodysplasia Cantu type (OMIM:239850)
- ACBD6: neurodevelopmental disorder with progressive movement abnormalities (OMIM:620785, 2/45)
- ACOX1: Peroxisomal acyl-CoA oxidase deficiency (ORPHA:2971, frequent); peroxisomal acyl-CoA oxidase deficiency (OMIM:264470, 2/3)
- ACTB: ACTB-associated syndromic thrombocytopenia (OMIM:620475, 4/6); Baraitser-Winter syndrome 1 (OMIM:243310); Baraitser-Winter cerebrofrontofacial syndrome (ORPHA:2995, very frequent)
- ACTG1: Baraitser-Winter cerebrofrontofacial syndrome (ORPHA:2995, very frequent)
- ADA2 (adenosine deaminase 2): Diamond-Blackfan anemia (ORPHA:124, very rare)
- ADAMTS2: Dermatosparaxis Ehlers-Danlos syndrome (ORPHA:1901, frequent); Ehlers-Danlos syndrome, dermatosparaxis type (OMIM:225410, 5/5)
- ADAMTS3 (ADAM metallopeptidase with thrombospondin type 1 motif 3): Hennekam syndrome (ORPHA:2136, frequent)
- ADAMTSL2: Dermatosparaxis Ehlers-Danlos syndrome (ORPHA:1901, frequent)
- ADAT3: intellectual disability-strabismus syndrome (OMIM:615286); Intellectual disability-strabismus syndrome (ORPHA:363528, frequent)
- ADNP: ADNP-related multiple congenital anomalies - intellectual disability - autism spectrum disorder (OMIM:615873, 1/10)
- AFF2: FRAXE intellectual disability (OMIM:309548); FRAXE intellectual disability (ORPHA:100973, frequent)
- AGO1: neurodevelopmental disorder with language delay and behavioral abnormalities, with or without seizures (OMIM:620292, 1/1)
- AGO2: Lessel-Kreienkamp syndrome (OMIM:619149, 11/21)
- AHDC1: AHDC1-related intellectual disability - obstructive sleep apnea - mild dysmorphism syndrome (OMIM:615829, 2/2)
- AHI1: Joubert syndrome 3 (OMIM:608629)
- ALDH6A1 (aldehyde dehydrogenase 6 family member A1): methylmalonate semialdehyde dehydrogenase deficiency (OMIM:614105, 1/1)
- ALDOA: glycogen storage disease due to aldolase A deficiency (OMIM:611881)
- ALG12: ALG12-CDG (ORPHA:79324, occasional); ALG12-congenital disorder of glycosylation (OMIM:607143, 1/1)
- ALG2: ALG2-CDG (ORPHA:79326, frequent); congenital disorder of glycosylation, type Ii (OMIM:607906, 1/3)
- ALG3: ALG3-congenital disorder of glycosylation (OMIM:601110)
- ALG9: Gillessen-Kaesbach-Nishimura syndrome (OMIM:263210, 3/9)
- ALX1: Frontonasal dysplasia-severe microphthalmia-severe facial clefting syndrome (ORPHA:306542, frequent)
- ALX3: Frontorhiny (ORPHA:391474, frequent); frontorhiny (OMIM:136760)
- ALX4: Potocki-Shaffer syndrome (ORPHA:52022, very frequent)
- AMER1: Osteopathia striata-cranial sclerosis syndrome (ORPHA:2780, occasional); osteopathia striata with cranial sclerosis (OMIM:300373)
- AMOTL1 (angiomotin like 1): craniofaciocardiohepatic syndrome (OMIM:621192, 1/1)
- ANK1: 8p11.2 deletion syndrome (ORPHA:251066, occasional)
- ANTXR1: GAPO syndrome (OMIM:230740, 3/4)
- AP1G1: Usmani-Riazuddin syndrome, autosomal recessive (OMIM:619548, 1/3)
- AP3B1: Hermansky-Pudlak syndrome 2 (OMIM:608233, 1/1)
- ARID1B: 6q25.2q25.3 microdeletion syndrome (ORPHA:251056, frequent)
- ARID2: Coffin-Siris syndrome 6 (OMIM:617808, 1/2)
- ARVCF: 22q11.2 deletion syndrome (ORPHA:567, very frequent)
- ASPM: microcephaly 5, primary, autosomal recessive (OMIM:608716, 1/1)
- ASXL1: Bohring-Opitz syndrome (OMIM:605039, 1/7)
- ASXL2: Shashi-Pena syndrome (OMIM:617190, 3/6)
- ASXL3: Bainbridge-Ropers syndrome (OMIM:615485, 1/1)
- ATN1: congenital hypotonia, epilepsy, developmental delay, and digital anomalies (OMIM:618494)
- ATP6V0A2: wrinkly skin syndrome (OMIM:278250, 1/1); Wrinkly skin syndrome (ORPHA:2834, very frequent)
- ATP6V1B2: DOORS syndrome (ORPHA:79500, frequent)
- ATP9A: neurodevelopmental disorder with poor growth and behavioral abnormalities (OMIM:620242, 1/3)
- ATRX: X-linked alpha-thalassemia-intellectual disability syndrome (ORPHA:847, frequent); intellectual disability-hypotonic facies syndrome, X-linked, 1 (OMIM:309580); alpha-thalassemia/impaired intellectual development syndrome, X-linked (OMIM:301040, 1/1)
- ATXN7L3: Harel-Tora neurodevelopmental syndrome (OMIM:621377, 4/9)
- AUTS2: autism spectrum disorder due to AUTS2 deficiency (OMIM:615834, 8/24); Autism spectrum disorder due to AUTS2 deficiency (ORPHA:352490, frequent)
- B4GALT7: B4GALT7-related spondylodysplastic Ehlers-Danlos syndrome (ORPHA:75496, very frequent)
- B9D2: Meckel syndrome, type 10 (OMIM:614175)
- BAZ1B: Williams syndrome (ORPHA:904, very frequent)
- BCAS3 (BCAS3 microtubule associated cell migration factor): Hengel-Maroofian-Schols syndrome (OMIM:619641, 1/15)
- BCL11A: 2p15p16.1 microdeletion syndrome (ORPHA:261349, very frequent); Dias-Logan syndrome (OMIM:617101, 3/8)
- BCL11B: intellectual developmental disorder with speech delay, dysmorphic facies, and t-cell abnormalities (OMIM:618092, 1/12)
- BICRA: Coffin-Siris syndrome 12 (OMIM:619325, 7/12)
- BLNK: Autosomal non-syndromic agammaglobulinemia (ORPHA:33110, occasional)
- BMP2: 20p12.3 microdeletion syndrome (ORPHA:261295, frequent)
- BMPER: diaphanospondylodysostosis (OMIM:608022)
- BORCS8: neurodegeneration, infantile-onset, with optic atrophy and brain abnormalities (OMIM:620987, 1/5)
- BPTF: neurodevelopmental disorder with dysmorphic facies and distal limb anomalies (OMIM:617755, 1/10)
- BRAF: cardiofaciocutaneous syndrome 1 (OMIM:115150, 13/19); Cardiofaciocutaneous syndrome (ORPHA:1340, frequent); Noonan syndrome 1 (OMIM:163950, 15/28)
- BRAT1: neurodevelopmental disorder with cerebellar atrophy and with or without seizures (OMIM:618056)
- BRCA1: Fanconi anemia (ORPHA:84, occasional); Fanconi anemia, complementation group S (OMIM:617883)
- BRCA2: Fanconi anemia (ORPHA:84, occasional)
- BRIP1: Fanconi anemia (ORPHA:84, occasional)
- BRPF1 (bromodomain and PHD finger containing 1): Distal deletion 3p syndrome (ORPHA:1620, frequent)
- BUB1 (BUB1 mitotic checkpoint serine/threonine kinase): Mosaic variegated aneuploidy syndrome (ORPHA:1052, very frequent); microcephaly 30, primary, autosomal recessive (OMIM:620183, 1/2)
- BUB1B: Mosaic variegated aneuploidy syndrome (ORPHA:1052, very frequent); mosaic variegated aneuploidy syndrome 1 (OMIM:257300)
- BUB3: Mosaic variegated aneuploidy syndrome (ORPHA:1052, very frequent)
- BUD23: Williams syndrome (ORPHA:904, very frequent)
- CAMK2A: intellectual developmental disorder, autosomal dominant 53 (OMIM:617798, 1/14)
- CARS1 (cysteinyl-tRNA synthetase 1): Trichothiodystrophy (ORPHA:33364, occasional)
- CASK: syndromic X-linked intellectual disability Najm type (OMIM:300749)
- CASZ1: 1p36 deletion syndrome (ORPHA:1606, frequent)
- CBL: CBL-related disorder (OMIM:613563, 2/3)
- CCBE1: Hennekam syndrome (ORPHA:2136, frequent); Hennekam lymphangiectasia-lymphedema syndrome 1 (OMIM:235510)
- CCDC47 (coiled-coil domain containing 47): trichohepatoneurodevelopmental syndrome (OMIM:618268, 1/4)
- CCDC88A: PEHO-like syndrome (OMIM:617507, 3/3)
- CCT3: neurodevelopmental disorder with speech or visual impairment and brain hypomyelination (OMIM:621034, 1/1)
- CD79A: Autosomal non-syndromic agammaglobulinemia (ORPHA:33110, occasional)
- CD79B: Autosomal non-syndromic agammaglobulinemia (ORPHA:33110, occasional)
- CD96 (CD96 molecule): C syndrome (OMIM:211750); C syndrome (ORPHA:1308, very frequent)
- CDCA7: immunodeficiency-centromeric instability-facial anomalies syndrome 3 (OMIM:616910); ICF syndrome (ORPHA:2268, occasional)
- CDK10: Al Kaissi syndrome (OMIM:617694, 9/9)
- CDK13: congenital heart defects, dysmorphic facial features, and intellectual developmental disorder (OMIM:617360, 2/7)
- CEP57: Mosaic variegated aneuploidy syndrome (ORPHA:1052, very frequent); mosaic variegated aneuploidy syndrome 2 (OMIM:614114, 5/6)
- CERT1: intellectual disability, autosomal dominant 34 (OMIM:616351, 2/3)
- CHAMP1: neurodevelopmental disorder with hypotonia, impaired language, and dysmorphic features (OMIM:616579, 3/5)
- CHD3: Snijders Blok-Campeau syndrome (OMIM:618205)
- CHD4: Sifrim-Hitz-Weiss syndrome (OMIM:617159)
- CHD5 (chromodomain helicase DNA binding protein 5): parenti-mignot neurodevelopmental syndrome (OMIM:619873, 2/16)
- CHD7: CHARGE syndrome (ORPHA:138, occasional)
- CHD8 (chromodomain helicase DNA binding protein 8): 14q11.2 microduplication syndrome (ORPHA:261229, occasional)
- CHRNA1: lethal multiple pterygium syndrome (OMIM:253290)
- CHRNA7: 15q13.3 microdeletion syndrome (ORPHA:199318, occasional)
- CHRND: lethal multiple pterygium syndrome (OMIM:253290)
- CHRNG: Autosomal recessive multiple pterygium syndrome (ORPHA:2990, frequent); autosomal recessive multiple pterygium syndrome (OMIM:265000); lethal multiple pterygium syndrome (OMIM:253290)
- CLCN3: neurodevelopmental disorder with hypotonia and brain abnormalities (OMIM:619512, 1/9)
- CLCN7: hypopigmentation, organomegaly, and delayed myelination and development (OMIM:618541, 1/2)
- CLIP2: Williams syndrome (ORPHA:904, very frequent)
- CNTNAP1: congenital hypomyelinating neuropathy 3 (OMIM:618186, 11/13)
- CNTNAP2: cortical dysplasia-focal epilepsy syndrome (OMIM:610042, 1/43)
- COA3: mitochondrial complex IV deficiency, nuclear type 14 (OMIM:619058, 1/1)
- COG6: COG6-congenital disorder of glycosylation (OMIM:614576, 2/10)
- COG8: COG8-congenital disorder of glycosylation (OMIM:611182, 2/5)
- COL11A1 (collagen type XI alpha 1 chain): Marshall syndrome (OMIM:154780)
- COL18A1: Knobloch syndrome 1 (OMIM:267750, 4/25); Knobloch syndrome (ORPHA:1571, occasional)
- COL1A1: Arthrochalasia Ehlers-Danlos syndrome (ORPHA:1899, frequent); Classical Ehlers-Danlos syndrome (ORPHA:287, occasional)
- COL1A2: Arthrochalasia Ehlers-Danlos syndrome (ORPHA:1899, frequent)
- COL5A1: Ehlers-Danlos syndrome, classic type, 1 (OMIM:130000); Classical Ehlers-Danlos syndrome (ORPHA:287, occasional)
- COL5A2: Ehlers-Danlos syndrome, classic type, 2 (OMIM:130010); Classical Ehlers-Danlos syndrome (ORPHA:287, occasional)
- COL9A1 (collagen type IX alpha 1 chain): Stickler syndrome, type 4 (OMIM:614134, 1/3)
- COMT: 22q11.2 deletion syndrome (ORPHA:567, very frequent)
- COQ4: neonatal encephalomyopathy-cardiomyopathy-respiratory distress syndrome (OMIM:616276, 1/1)
- CPLANE1: orofaciodigital syndrome type 6 (OMIM:277170); Orofaciodigital syndrome type 6 (ORPHA:2754, frequent)
- CPLX1: Wolf-Hirschhorn syndrome (OMIM:194190, frequent); Wolf-Hirschhorn syndrome (ORPHA:280, very frequent)
- CREBBP: Menke-Hennekam syndrome 1 (OMIM:618332, 5/24); Rubinstein-Taybi syndrome due to CREBBP mutations (OMIM:180849); Menke-Hennekam syndrome (ORPHA:592574, frequent)
- CRNKL1 (crooked neck pre-mRNA splicing factor 1): progressive microcephaly with simplified gyral pattern and cerebellar hypoplasia (OMIM:621436, 1/1)
- CSF1R: brain abnormalities, neurodegeneration, and dysosteosclerosis (OMIM:618476, 1/4)
- CSNK2A1: Okur-Chung neurodevelopmental syndrome (OMIM:617062, 2/5)
- CSPP1 (centrosome and spindle pole associated protein 1): Joubert syndrome with Jeune asphyxiating thoracic dystrophy (ORPHA:397715, occasional)
- CTBP1: Wolf-Hirschhorn syndrome (OMIM:194190, frequent); Wolf-Hirschhorn syndrome (ORPHA:280, very frequent)
- CTCF: CTCF-related neurodevelopmental disorder (ORPHA:363611, occasional); CTCF-related neurodevelopmental disorder (OMIM:615502, 8/50)
- CTNNB1 (catenin beta 1): Osteopathia striata-cranial sclerosis syndrome (ORPHA:2780, occasional)
- CTNND2: Monosomy 5p syndrome (ORPHA:281, very frequent)
- CUL4B: X-linked intellectual disability, Cabezas type (ORPHA:85293, occasional)
- DAND5: visceral heterotaxy 13 (OMIM:621079, 1/1)
- DBR1: Trichothiodystrophy (ORPHA:33364, occasional)
- DCHS1: Cerebrofacioarticular syndrome (ORPHA:314679, occasional); van Maldergem syndrome 1 (OMIM:601390)
- DDB1: White-Kernohan syndrome (OMIM:619426, 3/8)
- DDR2: warburg-cinotti syndrome (OMIM:618175)
- DDX11: Warsaw breakage syndrome (OMIM:613398, 1/1)
- DDX6: intellectual developmental disorder with impaired language and dysmorphic facies (OMIM:618653, 3/4)
- DEAF1: intellectual disability, autosomal dominant 24 (OMIM:615828, 1/4)
- DHCR24: desmosterolosis (OMIM:602398, 1/10); Desmosterolosis (ORPHA:35107, occasional)
- DHCR7: Smith-Lemli-Opitz syndrome (ORPHA:818, occasional); Smith-Lemli-Opitz syndrome (OMIM:270400, 1/1)
- DHX16: neuromuscular disease and ocular or auditory anomalies with or without seizures (OMIM:618733, 1/4)
- DHX30: neurodevelopmental disorder with severe motor impairment and absent language (OMIM:617804, 2/12)
- DHX9: intellectual developmental disorder, autosomal dominant 75 (OMIM:620988, 1/1)
- DIS3L2: Perlman syndrome (ORPHA:2849, frequent)
- DLK1: Kagami-Ogata syndrome due to paternal uniparental disomy of chromosome 14 (ORPHA:96334, occasional); Kagami-Ogata syndrome due to maternal 14q32.2 microdeletion (ORPHA:254528, occasional)
- DLX4: orofacial cleft 15 (OMIM:616788, 1/2)
- DMXL2: developmental and epileptic encephalopathy, 81 (OMIM:618663, 6/6)
- DNAJC21: bone marrow failure syndrome 3 (OMIM:617052)
- DNAJC30: Williams syndrome (ORPHA:904, very frequent)
- DNMT3A: Tatton-Brown-Rahman overgrowth syndrome (OMIM:615879, 1/1); Heyn-Sproul-Jackson syndrome (OMIM:618724)
- DNMT3B: immunodeficiency-centromeric instability-facial anomalies syndrome 1 (OMIM:242860); ICF syndrome (ORPHA:2268, occasional)
- DOCK3 (dedicator of cytokinesis 3): neurodevelopmental disorder with impaired intellectual development, hypotonia, and ataxia (OMIM:618292)
- DOT1L (DOT1 like histone lysine methyltransferase): Nil-Deshwar neurodevelopmental syndrome (OMIM:621265, 2/9)
- DPF2: Coffin-Siris syndrome 7 (OMIM:618027, 2/7)
- DPH1: developmental delay with short stature, dysmorphic facial features, and sparse hair 1 (OMIM:616901, 8/8); Craniofacial dysplasia-short stature-ectodermal anomalies-intellectual disability syndrome (ORPHA:459061, occasional)
- DPH2: Craniofacial dysplasia-short stature-ectodermal anomalies-intellectual disability syndrome (ORPHA:459061, occasional)
- DPH5: neurodevelopmental disorder with short stature, prominent forehead, and feeding difficulties (OMIM:620070, 4/5)
- DVL1: autosomal dominant Robinow syndrome 2 (OMIM:616331, 5/10); autosomal dominant Robinow syndrome 1 (OMIM:180700, 3/6); Autosomal dominant Robinow syndrome (ORPHA:3107, frequent)
- DVL3: Autosomal dominant Robinow syndrome (ORPHA:3107, frequent); autosomal dominant Robinow syndrome 3 (OMIM:616894, 1/3)
- DYNC2H1: Short rib-polydactyly syndrome, Verma-Naumoff type (ORPHA:93271, frequent)
- DYNC2I1: Short rib-polydactyly syndrome, Verma-Naumoff type (ORPHA:93271, frequent)
- DYNC2I2: Short rib-polydactyly syndrome, Verma-Naumoff type (ORPHA:93271, frequent)
- DYNC2LI1: short-rib thoracic dysplasia 15 with polydactyly (OMIM:617088, 1/2)
- EBF3: Distal deletion 10q syndrome (ORPHA:96148, occasional)
- EDEM3: congenital disorder of glycosylation, type 2v (OMIM:619493, 6/12)
- EED: Cohen-Gibson syndrome (OMIM:617561)
- EEF1A2: autosomal dominant intellectual developmental disorder 38 (OMIM:616393, 2/2)
- EFTUD2: Mandibulofacial dysostosis-microcephaly syndrome (ORPHA:79113, frequent); mandibulofacial dysostosis-microcephaly syndrome (OMIM:610536)
- EIF4A2: neurodevelopmental disorder with hypotonia and speech delay, with or without seizures (OMIM:620455, 2/2)
- EIF4H: Williams syndrome (ORPHA:904, very frequent)
- EIF5A: Faundes-Banka syndrome (OMIM:619376, 5/7)
- ELFN1 (extracellular leucine rich repeat and fibronectin type III domain containing 1): Dursun-Ozgul neurodevelopmental syndrome (OMIM:621344, 1/1)
- ELN: Williams syndrome (ORPHA:904, very frequent); Williams-Beuren syndrome (OMIM:194050, frequent)
- EMILIN1: arterial tortuosity-bone fragility syndrome (OMIM:620908, 2/5)
- EP300: Menke-Hennekam Syndrome 2 (OMIM:618333, 1/2); Rubinstein-Taybi syndrome due to EP300 haploinsufficiency (OMIM:613684, 1/4); Rubinstein-Taybi syndrome due to CREBBP mutations (OMIM:180849)
- EPG5: Vici syndrome (OMIM:242840, 1/27)
- ERCC2: Trichothiodystrophy (ORPHA:33364, occasional)
- ERCC3: Trichothiodystrophy (ORPHA:33364, occasional)
- ERCC4 (ERCC excision repair 4, endonuclease catalytic subunit): Fanconi anemia (ORPHA:84, occasional)
- ERI1: Hoxha-Aliu syndrome (OMIM:620662, 1/1)
- EXOSC9 (exosome component 9): pontocerebellar hypoplasia, type 1D (OMIM:618065)
- EXT2: Potocki-Shaffer syndrome (ORPHA:52022, very frequent)
- EZH2: Weaver syndrome (OMIM:277590)
- FAAP100 (FA core complex associated protein 100): Fanconi anemia (ORPHA:84, occasional)
- FAM149B1: Orofaciodigital syndrome type 6 (ORPHA:2754, frequent)
- FANCA: Fanconi anemia (ORPHA:84, occasional)
- FANCB: Fanconi anemia (ORPHA:84, occasional)
- FANCC (FA complementation group C): Fanconi anemia (ORPHA:84, occasional); Fanconi anemia complementation group C (OMIM:227645, 1/1)
- FANCD2: Fanconi anemia (ORPHA:84, occasional)
- FANCE: Fanconi anemia (ORPHA:84, occasional)
- FANCF (FA complementation group F): Fanconi anemia (ORPHA:84, occasional)
- FANCG: Fanconi anemia (ORPHA:84, occasional)
- FANCI: Fanconi anemia (ORPHA:84, occasional)
- FANCL: Fanconi anemia (ORPHA:84, occasional)
- FANCM: Fanconi anemia (ORPHA:84, occasional)
- FASTKD5 (FASTK mitochondrial RNA regulator 5): (OMIM:621431, 1/3)
- FAT4: Cerebrofacioarticular syndrome (ORPHA:314679, occasional); Hennekam syndrome (ORPHA:2136, frequent); Hennekam lymphangiectasia-lymphedema syndrome 2 (OMIM:616006, 9/9); 1 more
- FBXL4: mitochondrial DNA depletion syndrome 13 (OMIM:615471, 11/67)
- FBXO11: intellectual developmental disorder with dysmorphic facies and behavioral abnormalities (OMIM:618089, 2/20)
- FDFT1: squalene synthase deficiency (OMIM:618156, 2/3)
- FEM1B: neurodevelopmental disorder with behavioral, ear, and skeletal abnormalities (OMIM:621263, 2/5)
- FERRY3 (FERRY endosomal RAB5 effector complex subunit 3): intellectual developmental disorder, autosomal recessive 66 (OMIM:618221, 2/10)
- FGD1: Aarskog-Scott syndrome (ORPHA:915, occasional)
- FGF10: lacrimoauriculodentodigital syndrome 3 (OMIM:620193, 1/2)
- FGF20: Renal agenesis, bilateral (ORPHA:1848, very frequent)
- FGFR1 (fibroblast growth factor receptor 1): Hartsfield-Bixler-Demyer syndrome (OMIM:615465); Trigonocephaly 1 (OMIM:190440, 1/1)
- FGFR2: Saethre-Chotzen syndrome (ORPHA:794, occasional)
- FGFR3: Saethre-Chotzen syndrome (ORPHA:794, occasional)
- FGFRL1: Wolf-Hirschhorn syndrome (OMIM:194190, frequent)
- FIBP: tall stature-intellectual disability-renal anomalies syndrome (OMIM:617107); Tall stature-intellectual disability-renal anomalies syndrome (ORPHA:500095, occasional)
- FIG4: Yunis-Varon syndrome (OMIM:216340, 1/1)
- FILIP1: neuromuscular disorder, congenital, with dysmorphic facies (OMIM:620775, 2/6)
- FKBP14: Ehlers-Danlos syndrome, kyphoscoliotic type, 2 (OMIM:614557, 1/1)
- FKBP6: Williams syndrome (ORPHA:904, very frequent)
- FLI1: Jacobsen syndrome (ORPHA:2308, frequent)
- FLNA: Terminal osseous dysplasia-pigmentary defects syndrome (ORPHA:88630, occasional); terminal osseous dysplasia-pigmentary defects syndrome (OMIM:300244, 3/5)
- FLT4: Milroy disease (ORPHA:79452, occasional)
- FOCAD: liver disease, severe congenital (OMIM:619991, 2/14)
- FOXG1: FOXG1 syndrome due to 14q12 microdeletion (ORPHA:261144, very frequent)
- FOXP2: 7q31 microdeletion syndrome (ORPHA:251061, occasional)
- FRYL: Pan-Chung-Bellen syndrome (OMIM:621049, 2/14)
- FZD2: Autosomal dominant Robinow syndrome (ORPHA:3107, frequent)
- GABRD: 1p36 deletion syndrome (ORPHA:1606, frequent)
- GATA1 (GATA binding protein 1): Diamond-Blackfan anemia (ORPHA:124, very rare)
- GATA2: deafness-lymphedema-leukemia syndrome (OMIM:614038, occasional)
- GATA4: 8p23.1 microdeletion syndrome (ORPHA:251071, frequent)
- GATAD2B: Severe intellectual disability-poor language-strabismus-grimacing face-long fingers syndrome (ORPHA:363686, occasional)
- GDF11: vertebral hypersegmentation and orofacial anomalies (OMIM:619122, 1/6)
- GFRA1: Renal agenesis, bilateral (ORPHA:1848, very frequent)
- GJA1: Oculodentodigital dysplasia (ORPHA:2710, occasional); oculodentodigital dysplasia (OMIM:164200); oculodentodigital dysplasia, autosomal recessive (OMIM:257850)
- GJA5: chromosome 1q21.1 deletion syndrome (OMIM:612474, 2/21)
- GJA8: chromosome 1q21.1 deletion syndrome (OMIM:612474, 2/21)
- GLI2: holoprosencephaly 9 (OMIM:610829, 1/4)
- GLIS3: neonatal diabetes mellitus with congenital hypothyroidism (OMIM:610199)
- GNE: Sialuria (ORPHA:3166, very frequent); sialuria (OMIM:269921)
- GNPTAB: mucolipidosis type II (OMIM:252500); Mucolipidosis type II (ORPHA:576, occasional); Mucolipidosis type III alpha/beta (ORPHA:423461, frequent)
- GP1BB: 22q11.2 deletion syndrome (ORPHA:567, very frequent)
- GPC3: Simpson-Golabi-Behmel syndrome (ORPHA:373, occasional); Simpson-Golabi-Behmel syndrome type 1 (OMIM:312870, 2/6)
- GPC4: Simpson-Golabi-Behmel syndrome (ORPHA:373, occasional); Keipert syndrome (ORPHA:2662, frequent)
- GPC6: autosomal recessive omodysplasia (OMIM:258315)
- GPT2: glutamate pyruvate transaminase 2 deficiency (OMIM:616281, 1/3)
- GREB1L: Renal agenesis, bilateral (ORPHA:1848, very frequent)
- GTF2E2: Trichothiodystrophy (ORPHA:33364, occasional)
- GTF2H5: Trichothiodystrophy (ORPHA:33364, occasional)
- GTF2I: Williams syndrome (ORPHA:904, very frequent)
- GTF2IRD1: Williams syndrome (ORPHA:904, very frequent)
- GTF2IRD2: Williams syndrome (ORPHA:904, very frequent)
- GTF3C3: neurodevelopmental disorder with dysmorphic facies, brain anomalies, and seizures (OMIM:621201, 3/13)
- GUSB: mucopolysaccharidosis type 7 (OMIM:253220, 1/1)
- H3-3A (H3.3 histone A): Bryant-Li-Bhoj neurodevelopmental syndrome 1 (OMIM:619720, 9/33)
- H4C5: Tessadori-Van Haaften neurodevelopmental syndrome 3 (OMIM:619950, 2/17)
- HBA1: Alpha-thalassemia-intellectual disability syndrome linked to chromosome 16 (ORPHA:98791, frequent)
- HBA2: Alpha-thalassemia-intellectual disability syndrome linked to chromosome 16 (ORPHA:98791, frequent)
- HEATR3: Diamond-Blackfan anemia (ORPHA:124, very rare)
- HECW2: neurodevelopmental disorder with hypotonia, seizures, and absent language (OMIM:617268)
- HELLS: immunodeficiency-centromeric instability-facial anomalies syndrome 4 (OMIM:616911); ICF syndrome (ORPHA:2268, occasional)
- HIBCH: Neurodegeneration due to 3-hydroxyisobutyryl-CoA hydrolase deficiency (ORPHA:88639, frequent); 3-hydroxyisobutyryl-CoA hydrolase deficiency (OMIM:250620)
- HIC1: Miller-Dieker syndrome (ORPHA:531, very frequent)
- HIRA: 22q11.2 deletion syndrome (ORPHA:567, very frequent)
- HIVEP2: intellectual developmental disorder, autosomal dominant 43 (OMIM:616977, 1/6)
- HK1: neurodevelopmental disorder with visual defects and brain anomalies (OMIM:618547, 1/7)
- HNRNPH2: intellectual developmental disorder, X-linked, syndromic, Bain type (OMIM:300986, 1/6)
- HNRNPU: 1q44 microdeletion syndrome (ORPHA:238769, frequent)
- HOXB1: facial paresis, hereditary congenital, 3 (OMIM:614744, 1/2)
- HRAS (HRas proto-oncogene, GTPase): Costello syndrome (ORPHA:3071, frequent); Costello syndrome (OMIM:218040)
- HS2ST1: neurofacioskeletal syndrome with or without renal agenesis (OMIM:619194, 1/4)
- HSD17B4: d-bifunctional protein deficiency (OMIM:261515, 52/77)
- HSPG2: 1p36 deletion syndrome (ORPHA:1606, frequent)
- IFT122: cranioectodermal dysplasia 1 (OMIM:218330); Cranioectodermal dysplasia (ORPHA:1515, very frequent)
- IFT140: short-rib thoracic dysplasia 9 with or without polydactyly (OMIM:266920, 1/1); Cranioectodermal dysplasia 5 (OMIM:621180, 2/4)
- IFT43: short-rib thoracic dysplasia 18 with polydactyly (OMIM:617866, 1/2); Cranioectodermal dysplasia (ORPHA:1515, very frequent)
- IFT52: Cranioectodermal dysplasia (ORPHA:1515, very frequent)
- IFT80: Short rib-polydactyly syndrome, Verma-Naumoff type (ORPHA:93271, frequent)
- IGHM: Autosomal non-syndromic agammaglobulinemia (ORPHA:33110, occasional)
- IGLL1: Autosomal non-syndromic agammaglobulinemia (ORPHA:33110, occasional)
- INPP5E: Joubert syndrome 1 (OMIM:213300)
- INTS1: neurodevelopmental disorder with cataracts, poor growth, and dysmorphic facies (OMIM:618571, 2/5)
- INTS11: neurodevelopmental disorder with motor and language delay, ocular defects, and brain abnormalities (OMIM:620428, 1/1)
- ITGA8: Renal agenesis, bilateral (ORPHA:1848, very frequent)
- JARID2: developmental delay with variable intellectual disability and dysmorphic facies (OMIM:620098, 1/16)
- JKAMP: neurodevelopmental disorder with seizures and impaired intellectual and language development (OMIM:621533, 6/6)
- JMJD1C: 22q11.2 deletion syndrome (ORPHA:567, very frequent)
- KANSL1: Koolen-de Vries syndrome (OMIM:610443, 15/22)
- KAT6A: KAT6-related intellectual disability-craniofacial anomalies-cardiac defects syndrome (ORPHA:457193, frequent); autosomal dominant intellectual disability-craniofacial anomalies-cardiac defects syndrome (OMIM:616268, 5/9)
- KAT8: Li-Ghorbani-Weisz-Hubshman syndrome (OMIM:618974, 2/9)
- KCNAB2 (potassium voltage-gated channel subfamily A regulatory beta subunit 2): 1p36 deletion syndrome (ORPHA:1606, frequent)
- KCNH1: Temple-Baraitser syndrome (OMIM:611816, 3/6); Temple-Baraitser syndrome (ORPHA:420561, frequent)
- KCNJ8: Cantú syndrome (ORPHA:1517, frequent)
- KCTD1: scalp-ear-nipple syndrome (OMIM:181270, 2/17)
- KDM2B: neurodevelopmental disorder with congenital cardiac defects and variable renal and ocular abnormalities (OMIM:621474, 1/8)
- KDM6A: Kabuki syndrome 1 (OMIM:147920, 1/6); Kabuki syndrome 2 (OMIM:300867, 2/5)
- KDM6B: neurodevelopmental disorder with coarse facies and mild distal skeletal abnormalities (OMIM:618505, 5/5)
- KIAA0586: Joubert syndrome with Jeune asphyxiating thoracic dystrophy (ORPHA:397715, occasional)
- KIAA0753: Joubert syndrome 38 (OMIM:619476, 2/2); Orofaciodigital syndrome type 6 (ORPHA:2754, frequent)
- KIF11: Microcephaly-chorioretinopathy-lymphedema syndrome (ORPHA:2526, occasional); microcephaly with or without chorioretinopathy, lymphedema, or impaired intellectual development (OMIM:152950)
- KIF7: Orofaciodigital syndrome type 6 (ORPHA:2754, frequent); acrocallosal syndrome (OMIM:200990, frequent)
- KLHL20: neurodevelopmental disorder with early-onset seizures, facial dysmorphism, and behavioral abnormalities (OMIM:621390, 4/14)
- KMT2A: Wiedemann-Steiner syndrome (ORPHA:319182, occasional); Wiedemann-Steiner syndrome (OMIM:605130, 2/5)
- KMT2B: intellectual developmental disorder, autosomal dominant 68 (OMIM:619934, 3/9)
- KMT2D: Kabuki syndrome 1 (OMIM:147920, 1/6); choanal atresia-athelia-hypothyroidism-delayed puberty-short stature syndrome (OMIM:620186, 1/9)
- KMT5B: intellectual developmental disorder, autosomal dominant 51 (OMIM:617788, 1/7)
- KRAS: cardiofaciocutaneous syndrome 1 (OMIM:115150, 13/19); oculoectodermal syndrome (OMIM:600268); Oculoectodermal syndrome (ORPHA:3339, frequent); 2 more
- LETM1: Wolf-Hirschhorn syndrome (OMIM:194190, frequent); Wolf-Hirschhorn syndrome (ORPHA:280, very frequent)
- LGI1: developmental and epileptic encephalopathy 121 (OMIM:621475, 2/6)
- LIG4: LIG4 syndrome (ORPHA:99812, frequent); DNA ligase IV deficiency (OMIM:606593, 1/1)
- LIMK1: Williams syndrome (ORPHA:904, very frequent)
- LMBRD1: methylmalonic aciduria and homocystinuria type cblF (OMIM:277380)
- LONP1: CODAS syndrome (ORPHA:1458, very frequent)
- LRRC7: autosomal dominant intellectual developmental disorder 77 (OMIM:621415, 3/19)
- LRRC8A: Autosomal non-syndromic agammaglobulinemia (ORPHA:33110, occasional); agammaglobulinemia 5, autosomal dominant (OMIM:613506)
- LUZP1: 1p36 deletion syndrome (ORPHA:1606, frequent)
- LZTR1: Noonan syndrome 10 (OMIM:616564, 5/7); Noonan syndrome 2 (OMIM:605275, 11/27)
- MAB21L2: colobomatous microphthalmia-rhizomelic dysplasia syndrome (OMIM:615877, 1/6)
- MACF1: lissencephaly 9 with complex brainstem malformation (OMIM:618325, 1/9)
- MAD2L2: Fanconi anemia (ORPHA:84, occasional)
- MADD: deeah syndrome (OMIM:619004, 1/12)
- MAN1B1: MAN1B1-CDG (ORPHA:397941, very rare)
- MAN2B1: alpha-mannosidosis (OMIM:248500)
- MAP1B: periventricular nodular heterotopia 9 (OMIM:618918, 1/1)
- MAP2K1: cardiofaciocutaneous syndrome 1 (OMIM:115150, 13/19); Cardiofaciocutaneous syndrome (ORPHA:1340, frequent); Noonan syndrome 1 (OMIM:163950, 15/28)
- MAP2K2: cardiofaciocutaneous syndrome 4 (OMIM:615280, 2/2); cardiofaciocutaneous syndrome 1 (OMIM:115150, 13/19); Cardiofaciocutaneous syndrome (ORPHA:1340, frequent)
- MAP3K7: cardiospondylocarpofacial syndrome (OMIM:157800, 1/1)
- MAPK1: Noonan syndrome 13 (OMIM:619087, 1/7)
- MAPRE2: skin creases, congenital symmetric circumferential, 2 (OMIM:616734, 2/4); Multiple benign circumferential skin creases on limbs (ORPHA:2505, occasional)
- MARK2: autosomal dominant intellectual developmental disorder 76 (OMIM:621285, 2/28)
- MARS1 (methionyl-tRNA synthetase 1): trichothiodystrophy 9, nonphotosensitive (OMIM:619692, 1/1)
- MDGA2: developmental and epileptic encephalopathy 122 (OMIM:621608, 2/8)
- MECP2: Proximal Xq28 duplication syndrome (ORPHA:1762, very frequent); intellectual developmental disorder, X-linked, syndromic, Lubs type (OMIM:300260, 1/7)
- MED12: FG syndrome 1 (OMIM:305450); blepharophimosis - intellectual disability syndrome, MKB type (OMIM:300895, 5/5)
- MED13L: Developmental delay-facial dysmorphism syndrome due to MED13L deficiency (ORPHA:369891, occasional)
- MED25: Basel-Vanagaite-Smirin-Yosef syndrome (ORPHA:464738, frequent); congenital cataract-microcephaly-nevus flammeus simplex-severe intellectual disability syndrome (OMIM:616449)
- MEG3: Kagami-Ogata syndrome due to paternal uniparental disomy of chromosome 14 (ORPHA:96334, occasional); Kagami-Ogata syndrome due to maternal 14q32.2 microdeletion (ORPHA:254528, occasional)
